Organism: Homo sapiens
Source: miEAA, miRTarBase mature

microRNAs (42):
- hsa-miR-1-3p
- hsa-miR-103a-3p
- hsa-miR-107
- hsa-miR-1184
- hsa-miR-1228-3p
- hsa-miR-1255a
- hsa-miR-1255b-5p
- hsa-miR-1304-3p
- hsa-miR-16-5p
- hsa-miR-214-3p
- hsa-miR-224-5p
- hsa-miR-2276-3p
- hsa-miR-2467-3p
- hsa-miR-26b-5p
- hsa-miR-30a-5p
- hsa-miR-3125
- hsa-miR-3189-5p
- hsa-miR-3605-5p
- hsa-miR-3619-5p
- hsa-miR-3678-3p
- hsa-miR-3914
- hsa-miR-3916
- hsa-miR-4323
- hsa-miR-4418
- hsa-miR-4772-3p
- hsa-miR-4802-5p
- hsa-miR-509-3-5p
- hsa-miR-509-5p
- hsa-miR-519a-3p
- hsa-miR-519b-3p
- hsa-miR-519c-3p
- hsa-miR-6165
- hsa-miR-6847-5p
- hsa-miR-6859-5p
- hsa-miR-6890-3p
- hsa-miR-6894-5p
- hsa-miR-7-5p
- hsa-miR-7154-3p
- hsa-miR-761
- hsa-miR-765
- hsa-miR-766-5p
- hsa-miR-873-5p

microRNA set: MPDU1
